Organism: Homo sapiens
Source: DisGeNET, all sources
Class: Disease or Syndrome

Score 0.3 or more (1):
ITGB2

Score below 0.1, mostly text-mined (5):
- FUT4 (fucosyltransferase 4)
- RAP1A (RAP1A, member of RAS oncogene family)
- SELE (selectin E)
- RABGEF1 (RAB guanine nucleotide exchange factor 1)
- TERF2IP (TERF2 interacting protein)

Disease: Leukocyte-Adhesion Deficiency Syndrome
UMLS: C0242597
